Organism: Homo sapiens
Source: Enrichr library ARCHS4 TFs Coexp
Set type: genes whose expression correlates most with the named gene across public RNA-seq samples
Resource: http://amp.pharm.mssm.edu/archs4

Genes (299):
ABCA7, ABTB1, AC018755.18, ADAM8, ADCY7, ADGRE3, ADGRE5, ADGRG3, AHSA2P, AKNA, ALOX5, ANKRD13D, AOAH, APBB1IP, APOBEC3A, ARAP1, ARHGAP25, ARHGAP27, ARHGAP30, ARHGAP4, ARHGAP45, ARHGAP9, ARHGEF1, ARRB2, ARRDC2,
ATG16L2, ATM, ATP2A3, BCL6, BCORP1, BLTP1, BTG1, BTN3A1, BTN3A3, C11orf21, CALCOCO1, CAMTA2, CARD11, CARD8, CARNS1, CASP8, CBX7, CCDC69, CCDC88B, CCR3, CD37, CD5, CDC42SE1, CEACAM3, CELF2,
CFLAR, CFP, CIRBP, CLEC7A, CLK1, CORO1A, CORO7, CRTC2, CSF2RB, CTB-133G6.1, CTD-2207O23.3, CXCR1, CXCR2, CYBC1, CYFIP2, CYLD, CYTH1, CYTH4, DCAF8, DDX17, DEF6, DENND3, DENND4B, DGKZ, DNAH1,
DOCK8, DPEP2, EHBP1L1, ETS1, EVI2B, EVL, FAM157A, FAM193B, FAM53B, FAM78A, FCGR3B, FCHSD1, FCMR, FCRL1, FFAR2, FGD2, FGD3, FGR, FHIP2B, FLOT2, FMNL1, FOXO4, FPR1, FPR2, GABBR1,
GIMAP1, GIMAP8, GLT1D1, GMIP, GPR65, GPSM3, GRK2, GVINP1, HCG27, HCK, HCLS1, HDAC5, HERC1, HIVEP2, HLA-B, HLA-C, HLA-E, ICAM3, IKZF1, IKZF3, IL10RA, IL16, IL17RA, IL4R, INPP4A,
INPP5D, IQSEC1, IRF9, ITGAL, ITGAX, ITM2B, ITPKB, JAK3, JAML, JMJD7-PLA2G4B, KCNAB2, KIAA0319, KIAA0513, KLF13, KLF2, KLRD1, LENG8, LILRA2, LILRA5, LILRA6, LILRB3, LIMD2, LMTK1, LRCH4, LRRC25,
LSP1, LYN, MAN2A2, MAN2C1, MAP3K3, MAP4K2, MAPK8IP3, MARF1, MAST3, MECP2, MEFV, MICAL1, MLLT6, MMP25, MNDA, MOB3A, MYO1F, NADK, NAGK, NBEAL2, NCF1, NCF1B, NCF1C, NCF2, NFAM1,
NHSL2, NLRC5, NLRP1, NLRP12, NR1H2, NSUN5P1, OGT, P2RY13, PACS1, PARP15, PARP8, PARVG, PBXIP1, PGGHG, PHF12, PIK3CD, PIK3IP1, PLCB2, PLEKHM1P1, PPM1M, PPP1R9B, PREX1, PRKCB, PRKD2, PSD4,
PSTPIP1, PTAFR, PTK2B, PTPN22, PTPRC, R3HDM4, RAB24, RASA3, RASAL3, RASGRP2, RASGRP4, RASSF2, RASSF5, RBL2, RBM23, RCSD1, RESF1, RGS14, RIN3, RIPOR2, RNASET2, RNF166, RNPEPL1, RP11-206L10.2, RP11-564A8.8,
S1PR4, SAP25, SEC31B, SELL, SEMA4D, SH2B1, SH3BP2, SIDT1, SIGLEC10, SIGLEC14, SIK3, SIPA1, SIRPB1, SIRPB2, SLC12A6, SLC12A9, SMAP2, SNRNP70, SORL1, SPG11, SPOCK2, SRSF5, SSH2, STAT5B, STAT6,
SUN2, SYNE1, SYNE3, SYNJ1, SYTL1, TAGAP, TBC1D10C, TCIRG1, TEP1, TEPSIN, TFEB, THEMIS2, TLE5, TLR6, TLR8, TMC6, TMC8, TMEM63A, TNFRSF10C, TNFRSF14, TNK2, TRAF3IP3, TRANK1, TRAPPC14, TRIM38,
TSC22D4, TUBGCP6, TXNIP, TYK2, ULK3, USP15, USP20, VAMP1, VAMP2, VNN2, VSIR, WAS, WASH2P, WASH5P, WBP2, WDTC1, WIPF1, XPO6, YPEL3, ZAP70, ZBP1, ZDHHC18, ZFYVE28, ZNF276

Gene set: EZH1 human tf ARCHS4 coexpression
